Transcription factor: STAT3 (signal transducer and activator of transcription 3)
Species: Homo sapiens
Database: ChEA3 tissue library, breast
Content: genes co-expressed with the factor in samples of this tissue

Co-expressed genes (300):
C1RL, C1R, FBXO32, SH3PXD2B, SELENON, ST6GAL1, H6PD, TSPAN9, C1S, PDGFRB, ZFP36L1, GAS1, DHX58, KIAA1217, SUSD6, COL6A2, SERPING1, SPARCL1, CD93, NUCB1, ARHGEF17, CEBPD, SKI, MEF2D, NDST1,
DAB2IP, LAMB2, ZBTB47, MYH9, CTSO, CRISPLD2, COL6A1, EPAS1, DENND2B, NID1, FYCO1, WDTC1, STAT6, TMEM204, ECE1, WASF2, WBP1L, MMP2, SPON1, BET1L, THBS2, DENND5A, PDGFRA, PLPP1, CTNND1,
TIMP2, CALCOCO1, PECAM1, COPA, DCN, KDR, SUN2, PLEKHA4, GFOD3P, USP54, EMILIN1, RERE, NFIC, MARCHF8, RIN2, SBNO2, SELENOP, NFIX, PHC2, VPS39, A2M, TCF4, CNOT12, PLVAP, TAPBP,
COL15A1, SLCO2B1, SELENOM, ADAMTS2, ACVRL1, HLA-E, FAM20C, SERPINA3, SLC12A7, ENG, DEPP1, ROR2, IL1R1, NTN4, BHLHE40, STEAP2, STAT5A, ARHGAP1, ZDHHC1, ADGRA2, PLSCR4, CX3CL1, TNFAIP2, HDAC5, CDC42EP4,
RGL1, DGLUCY, ADD1, RCAN1, GHDC, SWAP70, CYYR1, TPP1, C1QC, ACTA2, LRIG1, HGSNAT, ARHGEF40, TGFBR3, SERPINF1, MPZL1, TLN1, ANGPTL2, HECTD3, CSF1R, LMOD1, TGFB3, NEK9, GIMAP6, COL4A2,
ABL1, STAT2, MYL9, ADGRL4, ASAP3, MTUS1, ATF7, CBX7, SYNM, RUNX1, PLPP3, IRF2BP2, LAMB1, BCL6, FIBIN, ARHGEF7, EZH1, ITPKB, CYBRD1, AEBP1, CYP27A1, ITPRIPL2, STAC2, CFB, MVP,
GLI3, ITGA9, PDZRN3, KLF9, ANTXR1, RPS6KA2, PML, CIC, FCGRT, DLGAP4, VWA5A, CTSK, ISLR, DCHS1, LRP1, IRF2, BBS1, TRIM47, UNC5B, SH3GLB1, C3, DPYSL3, SLC40A1, NDRG2, GIMAP8,
SLC12A4, CD14, APOL1, TPCN1, VTCN1, BSDC1, MYLK, IP6K1, NISCH, KCTD12, FLT1, FBLN2, KLF13, APBB1, CTSZ, WDR81, PRRX1, PIP5K1C, CDH5, TMT1A, CTIF, ZNF532, GLUL, NOD1, PARP3,
CLSTN3, NCK2, GAS7, CDC42EP1, TMEM119, DCAF8, C1QTNF1, PSAP, EFEMP1, FRY, TSHZ3, NFATC4, LRRC32, CYGB, MRAS, TCN2, ZSCAN18, IL4R, PEA15, BCL6B, PLD3, CXCL16, GSN, PLEKHG1, LBH,
HSPG2, ZNF853, PLEKHO2, VSIG4, CLDN5, MAFB, NBL1, TIMP3, CAMTA2, LTBP3, PCDH1, HIC1, MINK1, TGFB1I1, RAB3IL1, TBX3, STOM, DLL4, CD34, LPP, BTN3A3, CPXM2, OLFML2B, ARHGAP31, OSBPL1A,
GIMAP1-GIMAP5, PLXNB2, TOM1, NFIA, IFNGR1, KIT, VWA1, GLIPR2, HDAC7, CNN3, PCOLCE, ADAMTS5, CD82, CYB5R3, ARHGEF37, SOX9, CDS2, STIM1, IGSF8, AUTS2, BOC, LHFPL2, EPHX1, APOL3, FNDC3B,
TAB1, AHDC1, GASK1B, GEM, TMEM176B, ZCCHC24, COL8A2, FOSL2, ZBED1, MKNK2, RNASE1, IFNGR2, PDK4, MXRA8, NNMT, AQP1, JCAD, ARAP1, ZYX, PLEKHM2, TAGLN, SLIT3, RNF144B, COL14A1, KIAA0040
